Organism: Rattus norvegicus
Source: miEAA, GO Annotations indirect mature

microRNAs (1):
- rno-miR-127-3p

microRNA set: regulation of immune system process (GO:0002682)
